# ear morphogenesis

Organism: Mus musculus
Source: Gene Ontology annotations
Aspect: biological process
Evidence codes: IEA electronic annotation; IMP mutant phenotype; ISO sequence orthology

The process in which the anatomical structures of the ear are generated and organized. The ear is the sense organ in vertebrates that is specialized for the detection of sound, and the maintenance of balance. Includes the outer ear and middle ear, which collect and transmit sound waves; and the inner ear, which contains the organs of balance and (except in fish) hearing. Also includes the pinna, the visible part of the outer ear, present in some mammals.

Genes annotated directly (5):
- Tbx1 (T-box 1): acts upstream of or within, IMP PMID:15190012
- Nipbl (NIPBL cohesin loading factor): involved in, IEA; ISO
- Chd7 (chromodomain helicase DNA binding protein 7): acts upstream of or within, IMP PMID:10932191
- Gjb6 (gap junction protein, beta 6): acts upstream of or within, IMP PMID:12490528
- Wdr19 (WD repeat domain 19): acts upstream of or within, IMP PMID:22228095

Further genes annotated to more specific terms (149):
- A2ml1 (alpha-2-macroglobulin like 1)
- Abr (active BCR-related gene)
- Aldh1a3 (aldehyde dehydrogenase family 1, subfamily A3)
- Ankrd24 (ankyrin repeat domain 24)
- Atoh1 (atonal bHLH transcription factor 1)
- Atp2b2 (ATPase, Ca++ transporting, plasma membrane 2)
- Atp6v1b1 (ATPase, H+ transporting, lysosomal V1 subunit B1)
- Atp8a2 (ATPase, aminophospholipid transporter-like, class I, type 8A, member 2)
- Bcr (BCR activator of RhoGEF and GTPase)
- Bloc1s5 (biogenesis of lysosomal organelles complex-1, subunit 5, muted)
- Cdh23 (cadherin related 23 (otocadherin))
- Celsr1 (cadherin, EGF LAG seven-pass G-type receptor 1)
- Cep290 (centrosomal protein 290)
- Chrna10 (cholinergic receptor, nicotinic, alpha polypeptide 10)
- Chrna9 (cholinergic receptor, nicotinic, alpha polypeptide 9)
- Clic5 (chloride intracellular channel 5)
- Clrn1 (clarin 1)
- Clrn2 (clarin 2)
- Col11a1 (collagen, type XI, alpha 1)
- Col2a1 (collagen, type II, alpha 1)
- Cthrc1 (collagen triple helix repeat containing 1)
- Dll1 (delta like canonical Notch ligand 1)
- Dlx5 (distal-less homeobox 5)
- Dlx6 (distal-less homeobox 6)
- Dvl1 (dishevelled segment polarity protein 1)
- Dvl2 (dishevelled segment polarity protein 2)
- Dvl3 (dishevelled segment polarity protein 3)
- Edn1 (endothelin 1)
- Ednra (endothelin receptor type A)
- Enpp1 (ectonucleotide pyrophosphatase/phosphodiesterase 1)
- Ephb2 (Eph receptor B2)
- Eya1 (EYA transcriptional coactivator and phosphatase 1)
- Eya4 (EYA transcriptional coactivator and phosphatase 4)
- Fgf10 (fibroblast growth factor 10)
- Fgf3 (fibroblast growth factor 3)
- Fgf8 (fibroblast growth factor 8)
- Fgf9 (fibroblast growth factor 9)
- Fgfr1 (fibroblast growth factor receptor 1)
- Fgfr2 (fibroblast growth factor receptor 2)
- Foxg1 (forkhead box G1)
- Foxi1 (forkhead box I1)
- Frzb (frizzled-related protein)
- Fzd2 (frizzled class receptor 2)
- Fzd3 (frizzled class receptor 3)
- Fzd6 (frizzled class receptor 6)
- Gas1 (growth arrest specific 1)
- Gata2 (GATA binding protein 2)
- Gata3 (GATA binding protein 3)
- Gbx2 (gastrulation brain homeobox 2)
- Gfi1 (growth factor independent 1 transcription repressor)
- Gli2 (GLI-Kruppel family member GLI2)
- Grhl3 (grainyhead like transcription factor 3)
- Grxcr1 (glutaredoxin, cysteine rich 1)
- Grxcr2 (glutaredoxin, cysteine rich 2)
- Gsc (goosecoid homeobox)
- Hesx1 (homeobox gene expressed in ES cells)
- Hmx2 (H6 homeobox 2)
- Hmx3 (H6 homeobox 3)
- Hoxa1 (homeobox A1)
- Hoxa2 (homeobox A2)
- Hpn (hepsin)
- Insig1 (insulin induced gene 1)
- Insig2 (insulin induced gene 2)
- Itga8 (integrin alpha 8)
- Kcnq1 (potassium voltage-gated channel, subfamily Q, member 1)
- Kcnq4 (potassium voltage-gated channel, subfamily Q, member 4)
- Lhfpl5 (lipoma HMGIC fusion partner-like 5)
- Lrig1 (leucine-rich repeats and immunoglobulin-like domains 1)
- Lrig3 (leucine-rich repeats and immunoglobulin-like domains 3)
- Mafb (MAF bZIP transcription factor B)
- Mapk1 (mitogen-activated protein kinase 1)
- Mapk3 (mitogen-activated protein kinase 3)
- Mir96 (microRNA 96)
- Msx1 (msh homeobox 1)
- Myc (Myc proto-oncogene, bHLH transcription factor)
- Myo15a (myosin XVA)
- Myo3a (myosin IIIA)
- Myo3b (myosin IIIB)
- Myo6 (myosin VI)
- Myo7a (myosin VIIA)
- Naglu (alpha-N-acetylglucosaminidase (Sanfilippo disease IIIB))
- Nectin1 (nectin cell adhesion molecule 1)
- Nectin3 (nectin cell adhesion molecule 3)
- Neurog1 (neurogenin 1)
- Nherf1 (NHERF family PDZ scaffold protein 1)
- Nkx3-2 (NK3 homeobox 2)
- Nog (noggin)
- Nr4a3 (nuclear receptor subfamily 4, group A, member 3)
- Ntn1 (netrin 1)
- Osr1 (odd-skipped related transcription factor 1)
- Osr2 (odd-skipped related 2)
- Otop1 (otopetrin 1)
- Otx1 (orthodenticle homeobox 1)
- Otx2 (orthodenticle homeobox 2)
- Pax2 (paired box 2)
- Pax8 (paired box 8)
- Pcdh15 (protocadherin 15)
- Pdzd7 (PDZ domain containing 7)
- Pls1 (plastin 1 (I-isoform))
- Pou3f4 (POU domain, class 3, transcription factor 4)
- Pou4f3 (POU domain, class 4, transcription factor 3)
- Prkra (protein kinase, interferon inducible double stranded RNA dependent activator)
- Prrx1 (paired related homeobox 1)
- Prrx2 (paired related homeobox 2)
- Ptk7 (PTK7 protein tyrosine kinase 7)
- Ptprq (protein tyrosine phosphatase receptor type Q)
- Rac1 (Rac family small GTPase 1)
- Rest (RE1-silencing transcription factor)
- Ripor2 (RHO family interacting cell polarization regulator 2)
- Ror2 (receptor tyrosine kinase-like orphan receptor 2)
- Rpl38 (ribosomal protein L38)
- Scrib (scribbled planar cell polarity)
- Sec24b (SEC24 homolog B, COPII coat complex component)
- Six1 (sine oculis-related homeobox 1)
- Six2 (sine oculis-related homeobox 2)
- Six4 (sine oculis-related homeobox 4)
- Slc44a4 (solute carrier family 44, member 4)
- Slitrk6 (SLIT and NTRK-like family, member 6)
- Sobp (sine oculis binding protein)
- Sod1 (superoxide dismutase 1, soluble)
- Sox2 (SRY (sex determining region Y)-box 2)
- Sox9 (SRY (sex determining region Y)-box 9)
- Sparc (secreted acidic cysteine rich glycoprotein)
- Spry2 (sprouty RTK signaling antagonist 2)
- Strc (stereocilin)
- Tbx18 (T-box18)
- Tbx2 (T-box 2)
- Tbx3 (T-box 3)
- Tcap (titin-cap)
- Tecta (tectorin alpha)
- Tfap2a (transcription factor AP-2, alpha)
- Tifab (TRAF-interacting protein with forkhead-associated domain, family member B)
- Tmie (transmembrane inner ear)
- Tprn (taperin)
- Triobp (TRIO and F-actin binding protein)
- Tshr (thyroid stimulating hormone receptor)
- Tshz1 (teashirt zinc finger family member 1)
- Ttc39c (tetratricopeptide repeat domain 39C)
- Ush1c (USH1 protein network component harmonin)
- Ush1g (USH1 protein network component sans)
- Vangl2 (VANGL planar cell polarity 2)
- Wdpcp (WD repeat containing planar cell polarity effector)
- Whrn (whirlin)
- Wnt1 (WNT family member 1)
- Wnt3a (WNT family member 3A)
- Wnt5a (WNT family member 5A)
- Zeb1 (zinc finger E-box binding homeobox 1)
- Zic1 (zinc finger protein of the cerebellum 1)
- Zic3 (zinc finger protein of the cerebellum 3)

Identifier: GO:0042471
Synonyms: hearing organ morphogenesis
Parent terms: is a embryonic organ morphogenesis; is a sensory organ morphogenesis; part of ear development
Child terms with annotated genes: inner ear morphogenesis (129); outer ear morphogenesis (9); middle ear morphogenesis (27)
